Organism: Homo sapiens
Source: Enrichr library Rare Diseases AutoRIF ARCHS4 Predictions
Set type: genes associated with a disease
Resource: https://amp.pharm.mssm.edu/geneshot/

Genes (200):
ZNF365, FEZ1, LONRF2, PEX5L, KIF1B, SCN8A, TMEM130, PNMA2, PAK3, ATL1, DLG2, OLFM1, GABBR2, CADM2, FAIM2, DYNC1I1, CDK5R2, NOVA1, SLC6A1, SYT1, STMN2, PCDH10, C11orf87, CACNB4, STMN4,
RAB3C, ARHGEF9, KIF5A, SLC1A2, GABRA4, NALF1, CAMK2N1, KIF1A, RUFY3, MAGI2, PTPRD, AKAP6, ENC1, KALRN, RIMS3, GRIN2B, NFASC, DNAJC6, JAKMIP2, GRM5, KIF3C, NDRG4, BEX4, NCAM1, MAPT,
KIF21A, DNER, UNC80, REEP1, MAP1B, MAP2, PREPL, SLC12A5, ATP2B2, CADM3, SNAP91, TMEM35A, CSRNP3, PPFIA2, GNG3, SEPTIN3, RTN3, TTLL7, NMNAT2, SYT11, TMEM59L, APBB1, ST8SIA3, ADGRB3, CPEB3,
XKR4, PGM2L1, PTPN5, CLASP2, KIDINS220, CREG2, GRIK2, SCN2A, CDH18, ADAM22, NRCAM, SLITRK4, RGS7BP, SCAMP5, CACNA1E, ATP8A2, CDK5R1, ELAVL4, KLC1, CRMP1, CELF4, MAST1, HECW1, NRXN1, SULT4A1,
ENO2, ATP2B3, CTNND2, SV2A, INA, TCEAL2, RTN1, KCNC1, CTNNA2, PHACTR3, CHL1, STXBP1, SCN3B, GPM6A, MAP1A, GNAO1, TRIM2, CLIP3, PPP2R2C, LSAMP, DNM3, NTRK3, NEXMIF, GOLGA7B, TTC9B,
CNTN1, GABRA1, DCLK1, SLC4A5, VSNL1, CHN1, ATP1A3, GABRG2, FRRS1L, APLP1, PPP2R2B, BEX1, TSPAN7, TUBB2A, KCNC2, PSD2, GAP43, SCD5, APBA1, CAMKV, SYN2, DOCK3, HCN1, B3GAT1, SV2B,
PSD3, MAPK10, ATCAY, NAP1L5, NSG2, CALM1, NAPB, MYT1L, CDK14, APC, DPYSL2, KCNA2, KIF5C, SERINC1, SNAP25, DLGAP1, UCHL1, MICU3, CA10, MTURN, RAB6B, TUBA1A, PCLO, FAXC, DIRAS2,
GRIN2A, RAB3A, SYP, NGRN, SLC22A17, CELF5, ANK2, CAMTA1, GRIA2, BSN, MLLT11, TMOD2, TAGLN3, LHFPL4, CLVS2, HPCAL4, CELF3, SGIP1, FUT9, ACSL6, ANKS1B, FXYD6, IDS, STMN1, KIF3A

Set: Chromosome 2 monosomy 2q24
